# HP_CONGENITAL_PSEUDOARTHROSIS_OF_THE_CLAVICLE

Organism: Homo sapiens
Source: MSigDB 2026.2.Hs, Human Phenotype Ontology

Congenital pseudoarthrosis of the clavicle. The two portions of the clavicle (corresponding to the two primary ossification centers of the clavicle) are connected by a fibrous bridge that is contiguous with the periosteum, and a synovial membrane develops, resulting in a clavicle with a bipartite appearance radiographically. Congenital pseudarthrosis of the clavicle generally presents as a painless mass or swelling over the clavicle. [https://orcid.org/0000-0002-0736-9199, PMID:22295044]

Members (6):
- CBFB (core-binding factor subunit beta)
- EFNB1 (ephrin B1)
- SLC6A1 (solute carrier family 6 member 1)
- SLC6A11 (solute carrier family 6 member 11)
- WNT7A (Wnt family member 7A)
- ZMPSTE24 (zinc metallopeptidase STE24)

Exact source: HP:0006585
